Disease: dysembryoplastic neuroepithelial tumor
Species: Homo sapiens
Database: Rat Genome Database disease ontology annotations
Description: A rare brain tumor that occurs in children and is characterized by long-standing, intractable partial complex seizures.
Identifier: DOID:2679
Synonyms: DNET; DNT; dysembryoplastic neuroepithelial neoplasm; dysembryoplastic neuroepithelial tumour
Parent terms: is a central nervous system benign neoplasm; is a high grade glioma
Evidence codes: IAGP association of genotype and phenotype

Genes annotated directly (5):
- KDM6A (lysine demethylase 6A): IAGP from ClinVar PMID:27993330
- PIK3CA (phosphatidylinositol-4,5-bisphosphate 3-kinase catalytic subunit alpha): IAGP from ClinVar PMID:17376864; IAGP from ClinVar PMID:22729224; IAGP from ClinVar PMID:22949682
- BRAF (B-Raf proto-oncogene, serine/threonine kinase): IAGP PMID:25346165
- NF1 (neurofibromin 1): IAGP from ClinVar PMID:23583981
- FGFR1 (fibroblast growth factor receptor 1): IAGP from ClinVar PMID:19224897; IAGP from ClinVar PMID:26810070
